aortic valve disease
Homo sapiens, DISEASES (Jensen lab), experiments channel; confidence from 1 to 5

A heart valve disease that is located in the aortic valve.

Identifier: DOID:62
Synonyms: aortic heart disease; aortic valve disorder; aortic valvular heart disease; aortic valvular heart disorder
Parent terms: is a heart valve disease; is a aortic disease
Child terms with annotated genes: aortic valve stenosis (20)

Genes annotated directly (2):
- LPA (lipoprotein(a)): confidence 2, TIGA
- PLG (plasminogen): confidence 2, TIGA

Further genes annotated to more specific terms (18):
- ALPL (alkaline phosphatase, biomineralization associated)
- DAGLA (diacylglycerol lipase alpha)
- FADS1 (fatty acid desaturase 1)
- FADS2 (fatty acid desaturase 2)
- FADS3 (fatty acid desaturase 3)
- FEN1 (flap structure-specific endonuclease 1)
- FLNB (filamin B)
- IL6 (interleukin 6)
- MYRF (myelin regulatory factor)
- NBPF3 (NBPF member 3)
- PALMD (palmdelphin)
- PLPPR4 (phospholipid phosphatase related 4)
- RAB3IL1 (RAB3A interacting protein like 1)
- RAP1GAP (RAP1 GTPase activating protein)
- SLMAP (sarcolemma associated protein)
- STEAP1B (STEAP family member 1B)
- TMEM258 (transmembrane protein 258)
- TOMM7 (translocase of outer mitochondrial membrane 7)
